classical
Homo sapiens, Harmonizome dataset GeneRIF Biological Term Annotations

Set type: biological term
Association: gene-biological term associations from literature-supported statements describing functions of genes
Measurement: association by literature curation

Genes (399):
ABCA4, ABCB1, ACADM, ACKR3, ADAMTS13, ADM, ADRB1, ADRB2, AGA, AGTR1, AIF1, AKT1, ALPL, ANXA1, AP2M1, APAF1, APCS, APOC2, ARIH1, ATM, BAD, BAG1, BAX, BCL2, BCL3,
BCL6, BRAF, BRCA1, BRCA2, C1QA, C1QB, C1QC, C1QTNF3, C1R, C1S, C2, C3, C4BPA, C5, C5AR1, CALHM1, CALM2, CAMP, CASP1, CASP9, CBS, CCKBR, CCL17, CCNB1, CCND1,
CCNE1, CCR7, CD14, CD163, CD209, CD28, CD34, CD40LG, CD46, CD55, CD68, CD79A, CDKN1B, CDKN2A, CERT1, CFH, CGA, CHD7, CHI3L1, CHIT1, CHUK, CKMT1A, CKMT1B, CLEC4C, CLU,
CMIP, CNR1, COL5A1, COL6A1, CRP, CSF1R, CSMD1, CSNK2A1, CTSS, CXCL12, CXCL8, CXCL9, CYBB, CYLD, CYP11B1, CYP21A2, CYP27A1, CYP27B1, CYP4V2, DEFA1, DMPK, DNAJB1, DNM1, DNM2, DNM3,
DTNA, E2F1, EBI3, EGFR, EIF4G1, ELAVL1, EP300, EPCAM, EPM2A, EPO, ESR1, ESR2, EXT1, F5, F8, FAN1, FAS, FBN1, FCER2, FCGR2A, FCGR3B, FGF2, FGG, FLNA, FLT3LG,
FMOD, FOLH1, FOXC2, FOXG1, FOXO1, FOXO3, FOXP3, FSHR, FUS, FYN, GAA, GADD45A, GALT, GCSAM, GJA1, GJB2, GLA, GLRA1, GPR39, GRB2, GRK3, GSTA1, GSTA2, GZMB, GZMH,
HBB, HCK, HDAC1, HDAC11, HES5, HFE, HHIP, HIC1, HIF1A, HLA-A, HLA-C, HLA-DPB1, HLA-DRB1, HLA-E, HLA-G, HMGB1, HMOX1, HP, HPRT1, HSF1, HSPA4, HTN3, HTT, ID1, ID2,
IDH1, IDO1, IFIT3, IFNG, IGF1, IGF1R, IGFBP2, IKBKB, IL12RB1, IL17A, IL19, IL1B, IL20, IL23A, IL23R, IL24, IL27, IL31, IL33, IL3RA, IL4, IL6, INS, IPO4, IPO7,
IRF4, ISG20, ITGAL, JAK2, JMJD6, JUN, KCNH2, KCNQ1, KDM1A, KDR, KHDRBS1, KIAA0319, KLHDC8B, KPNA2, LAMA2, LGALS1, LGALS3, LILRA3, LILRB1, LILRB2, LMNA, LTA, LTB, LTBR, LYN,
MAP3K14, MAPK14, MAPK9, MBL2, MBP, MCM3, MECP2, MEFV, MEN1, MESP2, MET, MGP, MIR410, MIR9-1, MMP1, MMP2, MMP9, MOS, MPZ, MS4A1, MS4A2, MST1R, MTOR, MYBPC3, MYCN,
MYOG, NF1, NFKB1, NFKBIA, NHLRC1, NIPBL, NLGN4X, NLRP12, NOTCH3, NQO1, OCRL, P2RX4, P2RY12, PAH, PANX1, PAQR5, PAQR7, PAQR8, PARP3, PAX3, PAX5, PAX6, PDGFRA, PDIA3, PFN1,
PGR, PHF6, PIK3CA, PIK3CG, PKD1, PKD2, PKP1, PLCB2, PLD3, PLEKHO1, PLSCR1, PNLIP, PNPLA3, POLK, POU2AF1, PPP2R3A, PREX1, PRKACA, PRKAG2, PRKAR1A, PRKCA, PRKCB, PROCR, PROM1, PTEN,
PTGS2, PTPN1, PTPN11, PTPN22, PTPRO, PTX3, PYCARD, RANBP2, RB1CC1, REG4, REL, RELA, RELB, RET, RGS16, RHO, RHOA, RIGI, RIPK1, RPS19, RXFP1, RXFP2, S100A12, S100A8, S100A9,
S1PR1, SCN1A, SCN5A, SCNN1D, SELENON, SERPINA1, SGK1, SH2D1A, SHH, SIL1, SKP2, SLC19A2, SLC2A1, SLC40A1, SMAD3, SOCS1, SP1, SPAST, SPD3, SPI1, SRGN, STAT1, STAT3, STAT6, SUSD4,
SV2A, SV2B, SV2C, SYK, TAS1R2, TAS1R3, TCF4, TERT, TF, TFAP2A, TFR2, TGFB1, TIMP2, TJP1, TLR4, TNF, TNFAIP3, TNFRSF12A, TNFRSF17, TNFRSF8, TNFRSF9, TNFSF12, TNFSF13, TNFSF13B, TNFSF14,
TNNI2, TOP2A, TP53, TP63, TPP1, TRAF3, TREML1, TRIM41, TTR, TUBA1A, TUBB2A, TXN, UBQLN1, UBXN4, USP6, VCP, VDR, VEGFA, VEGFC, VWF, WNT5A, WNT7A, WWOX, YBX1
